L-glutamine import across plasma membrane
Danio rerio, Gene Ontology annotations

The directed movement of L-glutamine from outside of a cell, across the plasma membrane and into the cytosol.

Identifier: GO:1903803
Synonyms: L-glutamine import into cell; L-glutamine uptake
Parent terms: is a L-glutamine transport; is a amino acid import across plasma membrane; is a L-alpha-amino acid transmembrane transport
Aspect: biological process
Evidence codes: ISS sequence or structural similarity

Genes annotated directly (1):
- slc38a2 (solute carrier family 38 member 2): involved in, ISS
